Tmem189
Mus musculus, miEAA, NPInter mature

microRNAs (11):
mmu-miR-135a-5p, mmu-miR-135b-5p, mmu-miR-143-3p, mmu-miR-182-5p, mmu-miR-24-1-5p, mmu-miR-340-5p, mmu-miR-3475-3p, mmu-miR-34a-5p, mmu-miR-450b-3p, mmu-miR-670-3p, mmu-miR-96-5p
